microRNA set: GO0043548 phosphatidylinositol 3 kinase binding
Species: Rattus norvegicus
Database: miEAA, miRWalk GO mature

microRNAs (5):
rno-miR-133b-3p rno-miR-144-3p rno-miR-1-3p rno-miR-320-3p rno-miR-378a-3p
